# abnormality of the ovary

Organism: Homo sapiens
Source: Harmonizome dataset HPO Gene-Disease Associations
Set type: phenotype
Association: gene-phenotype associations by mapping disease genes to disease phenotypes
Measurement: association by data aggregation

An abnormality of the ovary. (Human Phenotype Ontology, HP_0000137)

Genes (128):
AARS2, AGPAT2, AIRE, AKT1, AKT2, ALMS1, ANTXR2, ARL6, ATM, BAZ1B, BBIP1, BBS1, BBS10, BBS12, BBS2, BBS4, BBS5, BBS7, BBS9, BMP15, BMP4, BMPR1A, BRCA1, BSCL2, BUB1,
BUB1B, BUB3, CAV1, CBX2, CDH1, CEP290, CEP57, CLIP2, CLPP, CTNNB1, CYP19A1, DCAF17, DHH, DIAPH2, DMRT1, DMRT2, EIF2B1, EIF2B2, EIF2B3, EIF2B4, EIF2B5, ELN, EPCAM, EWSR1, FGFR2,
FIGLA, FMR1, FOS, FOXL2, FSHR, GALT, GATA4, GNAS, GTF2I, GTF2IRD1, HARS2, HNF1A, HSD17B4, IDH1, IDH2, IFT27, INSR, KLLN, KRAS, LARS2, LIMK1, LMNA, LRRFIP2, LZTFL1, MAP3K1,
MKKS, MKS1, MLH1, MLH3, MSH2, MSH6, MSX1, NBN, NOBOX, NPHP1, NR0B1, NR5A1, NSDHL, OFD1, PIK3CA, PLG, PMM2, PMS1, PMS2, POF1B, POLG, POR, PPARG, PPP1R3A, PRKAR1A,
PRKN, PSMC3IP, PTCH1, PTCH2, PTEN, PTH1R, PTPN11, RFC2, SDCCAG8, SDHB, SDHC, SDHD, SOX3, SOX9, SRY, STK11, SUFU, TBL2, TGFBR2, TRIM32, TTC8, TWNK, VAMP7, WDPCP, WNT10A,
WRN, WT1, WWOX

Link: http://compbio.charite.de/hpoweb/showterm?id=HP:0000137
